# Laurence-Moon syndrome

Organism: Caenorhabditis elegans
Source: Alliance of Genome Resources disease annotations
Evidence codes: IEA electronic annotation

A syndrome characterized by pituitary dysfunction, childhood onset ataxia, peripheral neuropathy, spastic paraplegia, and chorioretinopathy that has material basis in homozygous or compound heterozygous mutation in the PNPLA6 gene on chromosome 19p13.2.

Associated genes (2):
- nte-1 (Patatin-like phospholipase domain-containing protein ZK370.4): implicated via orthology, IEA based on PNPLA6 (Hsa)
- nte-2 (Putative patatin-like phospholipase domain-containing protein M110.7): implicated via orthology, IEA based on PNPLA6 (Hsa)

Identifier: DOID:1930
Synonyms: LNMS
Parent terms: is a autosomal recessive disease; is a hypothalamic disease; is a syndrome; is a Multiple Abnormalities
